Disease: cleft lip
Species: Drosophila melanogaster
Database: Alliance of Genome Resources disease annotations
Description: An orofacial cleft that is characterized by a congenital defect in the upper lip where the maxillary prominence fails to merge with the merged medial nasal prominences.
Identifier: DOID:9296
Synonyms: cheiloschisis; Cleft Lips; Cleft lip with or without cleft palate; complete unilateral cleft lip; Harelip; hare lip
Parent terms: is a orofacial cleft; is a Mouth Abnormalities; is a lip disease
Child terms with annotated genes: popliteal pterygium syndrome (1); Van der Woude syndrome (1); Rapp-Hodgkin syndrome (1); EEC syndrome (1); Peters plus syndrome (1); orofacial cleft 11 (1); ankyloblepharon-ectodermal defects-cleft lip/palate syndrome (1); uveal coloboma-cleft lip and palate-intellectual disability (1); cleft palate, cardiac defects, and intellectual disability (1); Larsen syndrome (1); BILATERAL CLEFT LIP (1)
Evidence codes: IEA electronic annotation

Associated genes (13):
- btl (breathless): implicated via orthology, IEA based on FGFR1 (Hsa)
- CG12104 (uncharacterized protein): implicated via orthology, IEA based on TOX3 (Hsa)
- CG14694 (uncharacterized protein): implicated via orthology, IEA based on SLC19A1 (Hsa)
- CG17036 (uncharacterized protein): implicated via orthology, IEA based on SLC19A1 (Hsa)
- CG6574 (uncharacterized protein): implicated via orthology, IEA based on SLC19A1 (Hsa)
- CG7560 (uncharacterized protein): implicated via orthology, IEA based on MTHFR (Hsa)
- dpp (decapentaplegic): implicated via orthology, IEA based on BMP4 (Hsa)
- Dr (Drop): implicated via orthology, IEA based on MSX1 (Hsa)
- Fas3 (Fasciclin 3): implicated via orthology, IEA based on NECTIN1 (Hsa)
- htl (heartless): implicated via orthology, IEA based on FGFR1 (Hsa)
- pug (pugilist): implicated via orthology, IEA based on MTHFD1 (Hsa)
- rt (rotated abdomen): implicated via orthology, IEA based on POMT1 (Hsa)
- Sdc (Syndecan): implicated via orthology, IEA based on SDC2 (Hsa)

Further genes annotated to more specific terms (8):
- CG9109 (uncharacterized protein)
- cher (cheerio)
- grh (grainy head)
- hth (homothorax)
- IKKbeta (I-kappaB kinase beta)
- p120ctn (p120 catenin)
- p53 (p53)
- yki (yorkie)
